# regulation of lamellipodium morphogenesis

Organism: Xenopus tropicalis
Source: Gene Ontology annotations
Aspect: biological process
Evidence codes: IBA biological aspect of ancestor

Any process that modulates the frequency, rate or extent of lamellipodium morphogenesis.

Genes annotated directly (1):
- vil1 (villin 1): involved in, IBA

Identifier: GO:2000392
Parent terms: is a regulation of cell morphogenesis; is a regulation of lamellipodium organization
Regulates: regulates lamellipodium morphogenesis
